Organism: Mus musculus
Source: miEAA, miRPathDB GO Biological process mature

microRNAs (2):
- mmu-miR-133b-3p
- mmu-miR-3062-5p

microRNA set: reactive nitrogen species metabolic process
